Organism: Mus musculus
Source: Gene Ontology annotations
Aspect: biological process
Further genes annotated only to more specific terms: 355
Evidence codes: IEA electronic annotation; IGI genetic interaction; IMP mutant phenotype; ISO sequence orthology

Genes annotated directly (7):
- Ppp1r9b (protein phosphatase 1, regulatory subunit 9B): involved in, IEA
- Plekha5 (pleckstrin homology domain containing A5): acts upstream of or within, IGI with Ar PMID:19574395
- Ar (androgen receptor): acts upstream of or within, IGI with Plekha5 PMID:19574395
- Ube2q1 (ubiquitin-conjugating enzyme E2Q family member 1): acts upstream of or within, IMP PMID:23108111
- Spata22 (spermatogenesis associated 22): acts upstream of or within, IMP PMID:22011390
- Dnaaf11 (dynein axonemal assembly factor 11): involved in, IEA; ISO
- Ndufs6 (NADH:ubiquinone oxidoreductase core subunit S6): acts upstream of or within, IMP PMID:22474353

GO term: reproductive system development
The progression of the reproductive system over time from its formation to the mature structure. The reproductive system consists of the organs that function in reproduction.
Identifier: GO:0061458
Parent terms: is a system development
Child terms with annotated genes: male genitalia development (22); reproductive structure development (357)
